# regulation of cell septum assembly

Organism: Candida albicans SC5314
Source: Gene Ontology annotations
Aspect: biological process
Evidence codes: IMP mutant phenotype

Any process that modulates the frequency, rate or extent of cell septum assembly.

Genes annotated directly (1):
- CDC14 (phosphoprotein phosphatase): acts upstream of or within, IMP PMID:36876065

Further genes annotated to more specific terms (12):
- RGD1 (Rgd1p)
- CDC15 (serine/threonine protein kinase)
- BUB2 (Bub2p)
- CDC42 (Rho family GTPase)
- CDC24 (Rho family guanine nucleotide exchange factor)
- RHO1 (Rho family GTPase)
- TEM1 (Ras family GTPase)
- ACE2 (DNA-binding transcription factor)
- CMP1 (calcineurin catalytic subunit A)
- CDC5 (polo kinase)
- DBF2 (serine/threonine-protein kinase)
- CDC28 (cyclin-dependent serine/threonine-protein kinase)

Identifier: GO:1901891
Parent terms: is a regulation of cytokinetic process; is a regulation of cellular component biogenesis; is a regulation of cellular component organization
Regulates: regulates cell septum assembly
Child terms with annotated genes: regulation of division septum assembly (12); negative regulation of cell septum assembly (2); positive regulation of cell septum assembly (6)
